# yap1

Organism: Homo sapiens
Source: Harmonizome dataset GeneRIF Biological Term Annotations
Set type: biological term
Association: gene-biological term associations from literature-supported statements describing functions of genes
Measurement: association by literature curation

Yes-associated protein 1. This gene encodes a downstream nuclear effector of the Hippo signaling pathway which is involved in development, growth, repair, and homeostasis. This gene is known to play a role in the development and progression of multiple cancers as a transcriptional regulator of this signaling pathway and may function as a potential target for cancer treatment. Alternative splicing results in multiple transcript variants encoding different isoforms. [provided by RefSeq, Aug 2013] (NCBI Entrez Gene Database, 10413)

Genes (24):
- VGLL3 (vestigial like family member 3)
- TP73 (tumor protein p73)
- TBX5 (T-box transcription factor 5)
- NF2 (NF2, moesin-ezrin-radixin like (MERLIN) tumor suppressor)
- ANKHD1 (ankyrin repeat and KH domain containing 1)
- AREG (amphiregulin)
- MEN1 (menin 1)
- AGR2 (anterior gradient 2, protein disulphide isomerase family member)
- STK4 (serine/threonine kinase 4)
- PTPN14 (protein tyrosine phosphatase non-receptor type 14)
- TP63 (tumor protein p63)
- LATS2 (large tumor suppressor kinase 2)
- TP53BP2 (tumor protein p53 binding protein 2)
- KRAS (KRas proto-oncogene, GTPase)
- MIR31 (microRNA 31)
- YAP1 (Yes1 associated transcriptional regulator)
- MIR375 (microRNA 375)
- MIR141 (microRNA 141)
- SAV1 (salvador family WW domain containing protein 1)
- ITCH (itchy E3 ubiquitin protein ligase)
- CTNNB1 (catenin beta 1)
- MIR200A (microRNA 200a)
- AXL (AXL receptor tyrosine kinase)
- SHH (sonic hedgehog signaling molecule)
